# cardiac muscle cell action potential

Organism: Homo sapiens
Source: miEAA, miRPathDB GO Biological process mature

microRNAs (3):
hsa-miR-1-3p hsa-miR-133a-3p hsa-miR-133b
